# supramolecular fiber

Organism: Sus scrofa
Source: Gene Ontology annotations
Aspect: cellular component
Further genes annotated only to more specific terms: 661
Evidence codes: IEA electronic annotation

A polymer consisting of an indefinite number of protein or protein complex subunits that have polymerised to form a fiber-shaped structure.

Genes annotated directly: located in, IEA (4):
- DES (desmin)
- ODAM (odontogenic, ameloblast associated)
- SNCA (synuclein alpha)
- SSNA1 (SS nuclear autoantigen 1)

Identifier: GO:0099512
Parent terms: is a supramolecular polymer
Child terms with annotated genes: microfibril (17); myosin filament (15); contractile muscle fiber (170); elastic fiber (23); cytoophidium (2); collagen beaded filament (4); polymeric cytoskeletal fiber (482)
